Gene set: Nuclear stress granule
Species: Homo sapiens
Database: Enrichr library Jensen COMPARTMENTS
Set type: proteins located in a subcellular compartment
Resource: http://compartments.jensenlab.org/

Genes (14):
BYSL, HNRNPA1, HSF1, HSPA4, KHDRBS1, RRM2, SRSF1, SRSF2, SRSF9, SUMO1, SUMO2, TARDBP, TIA1, TWIST1
